Leukotriene E4
Homo sapiens, Probes & Drugs

Targets (6):
- ABCC2 (ATP binding cassette subfamily C member 2): cellular pActivity 5.01
- CYSLTR1 (cysteinyl leukotriene receptor 1): partial agonist; biochemical pActivity 6.82
- CYSLTR2 (cysteinyl leukotriene receptor 2): partial agonist; biochemical pActivity 6.16
- GPR17 (G protein-coupled receptor 17): agonist; biochemical pActivity 9.51
- OXGR1 (oxoglutarate receptor 1): agonist; biochemical pActivity 8.6
- P2RY12 (purinergic receptor P2Y12): biochemical pActivity 8.89
